# GLYATL3

Organism: Homo sapiens
Source: Harmonizome dataset Pathway Commons Protein-Protein Interactions
Set type: interacting protein
Association: protein-protein associations from low-throughput or high-throughput protein-protein interaction data
Measurement: association by data aggregation

glycine-N-acyltransferase-like 3.  (NCBI Entrez Gene Database, 389396)

Genes (18):
CCT5, CCT6A, PPP4C, CCT3, CCT4, PPP4R1, PPP2R5D, CCT8, IGBP1, CCT7, PPP4R2, CCDC6, PPP4R3B, PPP4R4, CCT2, PPP4R3A, TCP1, PPP2R1A

Link: http://www.ncbi.nlm.nih.gov/gene/389396
